Organism: Danio rerio
Source: Gene Ontology annotations
Aspect: biological process
Evidence codes: IBA biological aspect of ancestor; IGI genetic interaction; IMP mutant phenotype

Genes annotated directly (20):
- myo18b (myosin XVIIIB): acts upstream of or within, IMP PMID:27879346
- dnajb6b (DnaJ heat shock protein family (Hsp40) member B6b): acts upstream of or within, IMP PMID:25866181
- unc45b (unc-45 myosin chaperone B): acts upstream of or within, IMP PMID:17586488; IMP PMID:24613615
- plecb (plectin b): acts upstream of or within, IMP PMID:25866181
- actn2b (actinin, alpha 2b): acts upstream of or within, IMP PMID:22253474
- tnnt3b (troponin T type 3b (skeletal, fast)): acts upstream of or within, IMP PMID:21245197
- ttn.1 (titin, tandem duplicate 1): acts upstream of or within, IGI with ttn.2 PMID:27836965
- prox1a (prospero homeobox 1a): acts upstream of or within, IMP PMID:11410536
- smo (smoothened, frizzled class receptor): acts upstream of or within, IMP PMID:15572133
- pgm5 (phosphoglucomutase 5): acts upstream of or within, IMP PMID:24963132 | involved in, IBA
- tnnt3a (troponin T type 3a (skeletal, fast)): acts upstream of or within, IMP PMID:21245197
- ache (acetylcholinesterase (Yt blood group)): acts upstream of or within, IMP PMID:11753420
- mef2aa (myocyte enhancer factor 2aa): acts upstream of or within, IMP PMID:16107252
- myot (myotilin): acts upstream of or within, IMP PMID:25866181
- megf10 (multiple EGF-like-domains 10): acts upstream of or within, IMP PMID:22371254
- cryabb (crystallin, alpha B, b): acts upstream of or within, IMP PMID:25866181
- tnni2a.4 (troponin I type 2a (skeletal, fast), tandem duplicate 4): acts upstream of or within, IMP PMID:21245197
- naca (nascent polypeptide associated complex subunit alpha): acts upstream of or within, IMP PMID:19211926
- vcp (valosin containing protein): acts upstream of or within, IMP PMID:35743185
- desma (desmin a): acts upstream of or within, IMP PMID:25866181

Genes annotated directly: involved in, IBA (5):
lmod2a, lmod3, lmod1a, flii, lmod2b

Further genes annotated to more specific terms (41):
- adprhl1 (ADP-ribosylhydrolase like 1)
- cbfb (core-binding factor subunit beta)
- cmlc1 (cardiac myosin light chain-1)
- csrp3 (cysteine and glycine rich protein 3)
- fhod3a (formin homology 2 domain containing 3a)
- fhod3b (formin homology 2 domain containing 3b)
- fut8a (fucosyltransferase 8a (alpha (1,6) fucosyltransferase))
- gjd6 (gap junction protein delta 6)
- gne (glucosamine (UDP-N-acetyl)-2-epimerase/N-acetylmannosamine kinase)
- hs3st1l1 (heparan sulfate (glucosamine) 3-O-sulfotransferase 1-like1)
- klf1 (KLF transcription factor 1)
- klhl41a (kelch like family member 41a)
- klhl41b (kelch like family member 41b)
- lrrc39 (leucine rich repeat containing 39)
- mef2ca (myocyte enhancer factor 2ca)
- mybpc2a (myosin binding protein Ca)
- mybpc2b (myosin binding protein Cb)
- mybpha (myosin binding protein Ha)
- myh7 (myosin heavy chain 7)
- mylk3 (myosin light chain kinase 3)
- myo18aa (myosin XVIIIAa)
- myom1a (myomesin 1a (skelemin))
- myom1b (myomesin 1b)
- myom2a (myomesin 2a)
- myoz1b (myozenin 1b)
- neb (nebulin)
- nrap (nebulin-related anchoring protein)
- orai1b (ORAI calcium release-activated calcium modulator 1b)
- popdc1 (popeye domain cAMP effector 1)
- ppp2r3a (protein phosphatase 2, regulatory subunit B'', alpha)
- qki2 (QKI, KH domain containing, RNA binding 2)
- qkia (QKI, KH domain containing, RNA binding a)
- qkib (QKI, KH domain containing, RNA binding b)
- septin15 (septin 15)
- smyd1a (SET and MYND domain containing 1a)
- srpk3 (SRSF protein kinase 3)
- styxl2 (serine/threonine/tyrosine interacting like 2)
- tango2 (transport and golgi organization 2 homolog (Drosophila))
- tcap (titin-cap (telethonin))
- tln1 (talin 1)
- tpm3 (tropomyosin 3)

GO term: myofibril assembly
Formation of myofibrils, the repeating units of striated muscle.
Identifier: GO:0030239
Parent terms: is a cellular component assembly involved in morphogenesis; is a actomyosin structure organization; is a supramolecular fiber organization; is a membraneless organelle assembly; part of striated muscle cell development
Child terms with annotated genes: skeletal myofibril assembly (15); sarcomere organization (29); sarcomerogenesis (6); cardiac myofibril assembly (12); striated muscle myosin thick filament assembly (4)
